# putrescine transmembrane transporter activity

Organism: Escherichia coli K-12
Source: Gene Ontology annotations
Aspect: molecular function
Evidence codes: EXP inferred from experiment; IBA biological aspect of ancestor; IEA electronic annotation; IMP mutant phenotype

Enables the transfer of putrescine from one side of a membrane to the other. Putrescine is 1,4-diaminobutane, the polyamine formed by decarboxylation of ornithine and the metabolic precursor of spermidine and spermine.

Genes annotated directly (7):
- sapB (putrescine ABC exporter membrane subunit SapB): enables, IMP PMID:27803167
- puuP (putrescine:H(+) symporter PuuP): enables, EXP PMID:19181795; IEA
- sapF (putrescine ABC exporter ATP binding protein SapF): enables, IMP PMID:27803167; IBA
- plaP (putrescine:H(+) symporter PlaP): enables, IMP PMID:21266585; IEA
- potE (putrescine transporter PotE): enables, IEA
- sapD (putrescine ABC exporter ATP binding protein SapD): enables, IMP PMID:27803167; IBA
- sapC (putrescine ABC exporter membrane protein SapC): enables, IMP PMID:27803167; IBA

Further genes annotated to more specific terms (2):
- potA (spermidine preferential ABC transporter ATP binding subunit)
- potG (putrescine ABC transporter ATP binding subunit)

Identifier: GO:0015489
Parent terms: is a polyamine transmembrane transporter activity
Child terms with annotated genes: putrescine:ornithine antiporter activity (1); ABC-type putrescine transporter activity (2)
